type 1 diabetes mellitus 20
Xenopus laevis, Alliance of Genome Resources disease annotations

A type 1 diabetes mellitus that has material basis in mutation of the HNF1A gene on chromosome 12q24.31.

Identifier: DOID:0110757
Synonyms: IDDM20; insulin-dependent diabetes mellitus 20; T1D20
Parent terms: is a type 1 diabetes mellitus
Evidence codes: IEA electronic annotation

Associated genes (2):
- hnf1a.L (HNF1 homeobox A L homeolog): implicated via orthology, IEA based on HNF1A (Hsa)
- hnf1a.S (HNF1 homeobox A S homeolog): implicated via orthology, IEA based on HNF1A (Hsa)
